Organism: Saccharomyces cerevisiae S288C
Source: Gene Ontology annotations
Aspect: molecular function
Evidence codes: IDA direct assay

Genes annotated directly (1):
- OAC1 (Oac1p): enables, IDA (has input malonic acid) PMID:10428783

GO term: malonate(1-) transmembrane transporter activity
Enables the transfer of malonate(1-) from one side of a membrane to the other.
Identifier: GO:1901239
Parent terms: is a dicarboxylic acid transmembrane transporter activity
